Organism: Rattus norvegicus
Source: Rat Genome Database disease ontology annotations
Evidence codes: ISO sequence orthology

Genes annotated directly (8):
- Chd2 (chromodomain helicase DNA binding protein 2): ISO from ClinVar PMID:28492532
- Zbtb20 (zinc finger and BTB domain containing 20): ISO from ClinVar PMID:25741868
- Kmt5b (lysine methyltransferase 5B): ISO from ClinVar
- Runx2 (RUNX family transcription factor 2): ISO from ClinVar PMID:10545612
- Lemd2 (LEM domain nuclear envelope protein 2): ISO from ClinVar PMID:25741868
- Ofd1 (Ofd1 centriole and centriolar satellite protein): ISO from ClinVar PMID:25741868
- Dennd5b (DENN domain containing 5B): ISO from ClinVar PMID:25741868
- Actb (actin, beta): ISO from ClinVar PMID:25741868

Disease: Supernumerary Tooth
An extra tooth, erupted or unerupted, resembling or unlike the other teeth in the group to which it belongs. Its presence may cause malposition of adjacent teeth or prevent their eruption.
Identifier: DOID:9007917
Synonyms: Fourth Molar; Fourth Molars; Supernumerary Teeth
Parent terms: is a Tooth Abnormalities
